microRNA set: GO0005768 endosome
Species: Homo sapiens
Database: miEAA, miRWalk GO mature

microRNAs (134):
hsa-miR-505-5p hsa-miR-96-5p hsa-miR-190a-5p hsa-miR-93-5p hsa-miR-17-5p hsa-let-7a-5p hsa-miR-433-3p hsa-miR-30c-5p hsa-miR-29b-3p hsa-miR-22-3p hsa-miR-103a-3p hsa-miR-125a-5p hsa-miR-328-3p hsa-miR-92b-3p hsa-miR-92a-3p hsa-miR-129-1-3p hsa-miR-378a-5p hsa-miR-1271-5p hsa-miR-181a-5p hsa-miR-148b-3p hsa-miR-132-3p hsa-miR-200a-3p hsa-miR-424-5p hsa-miR-1-3p hsa-miR-27a-3p
hsa-miR-760 hsa-miR-1303 hsa-miR-126-3p hsa-miR-590-3p hsa-miR-20a-5p hsa-let-7c-5p hsa-miR-34b-5p hsa-miR-215-5p hsa-let-7b-5p hsa-miR-193b-3p hsa-miR-301b-3p hsa-miR-24-3p hsa-miR-148a-3p hsa-miR-9-5p hsa-miR-33a-5p hsa-miR-27b-3p hsa-miR-10b-5p hsa-miR-320a-3p hsa-miR-877-3p hsa-miR-100-5p hsa-miR-29c-3p hsa-miR-340-5p hsa-miR-21-5p hsa-miR-885-5p hsa-miR-133a-3p
hsa-miR-361-5p hsa-miR-186-5p hsa-miR-339-5p hsa-miR-15b-5p hsa-miR-34c-5p hsa-miR-133b hsa-miR-183-5p hsa-miR-423-3p hsa-miR-204-5p hsa-miR-192-5p hsa-mir-31 hsa-miR-25-3p hsa-miR-101-3p hsa-miR-19b-3p hsa-let-7e-5p hsa-miR-30b-5p hsa-miR-200c-3p hsa-miR-138-5p hsa-miR-3176 hsa-miR-124-3p hsa-miR-10a-5p hsa-miR-877-5p hsa-miR-155-5p hsa-miR-1229-3p hsa-miR-376a-3p
hsa-miR-548b-3p hsa-miR-200b-3p hsa-miR-23b-3p hsa-miR-98-5p hsa-miR-149-5p hsa-miR-19a-3p hsa-miR-744-5p hsa-miR-542-5p hsa-miR-222-3p hsa-miR-34a-5p hsa-miR-708-5p hsa-miR-30a-5p hsa-miR-296-5p hsa-miR-93-3p hsa-miR-375-3p hsa-miR-342-3p hsa-miR-302d-3p hsa-miR-18a-5p hsa-miR-1296-5p hsa-miR-29a-3p hsa-miR-320b hsa-miR-298 hsa-miR-378a-3p hsa-miR-769-5p hsa-miR-214-3p
hsa-miR-125b-5p hsa-miR-106b-3p hsa-miR-16-5p hsa-miR-324-3p hsa-let-7g-5p hsa-miR-615-3p hsa-miR-657 hsa-miR-199a-5p hsa-miR-15a-5p hsa-miR-107 hsa-miR-191-5p hsa-miR-425-3p hsa-miR-122-5p hsa-miR-331-3p hsa-miR-32-5p hsa-miR-196a-5p hsa-miR-130b-3p hsa-miR-7-5p hsa-miR-1260b hsa-miR-221-3p hsa-miR-218-5p hsa-miR-30d-5p hsa-miR-3200-3p hsa-miR-373-3p hsa-miR-335-5p
hsa-miR-18a-3p hsa-let-7f-5p hsa-miR-423-5p hsa-miR-598-3p hsa-miR-26b-5p hsa-miR-146a-5p hsa-miR-182-5p hsa-miR-484 hsa-miR-128-3p
